Transcription factor: ZNF592 (zinc finger protein 592)
Species: Homo sapiens
Database: ChEA3 tissue library, breast
Content: genes co-expressed with the factor in samples of this tissue

Co-expressed genes (300):
CREBBP, ULK3, SCAMP2, SRCAP, ZNF609, ZNF687, EP300, SIN3A, SP2, HCFC1, PRRC2B, MAML1, YLPM1, SCAMP5, GOLGA2P7, RPL5P3, CNNM3, EDC3, PACS1, ZNF142, SPEN, RAI1, RPRD2, BCL9L, MYH14,
PCNX3, NUP214, PACS2, CUX1, RMND5B, R3HDM2, TAOK2, ZNF646, CCDC97, MAN2A2, TRRAP, CIZ1, SPATA2, NCOR2, HNRNPUL1, RNF31, SETD1B, CSK, PI4KB, ZC3H4, ZZEF1, TAF4, RNF44, KMT2D, SEMA4C,
TBC1D9B, SETD1A, N4BP3, EP400, TLE2, NFATC3, ADGRL1, RXRA, EEF1A2, ATG2A, MAN2C1, PKP4, PRMT2IP, PRKD2, POGZ, ZNF512B, PRR12, IQSEC1, XRCC1, CRTC3, CLK3, TLE3, SETD5, UNK, FNDC10,
CLN6, BPTF, PLXND1, CHD4, ULK1, FAM174B, ATN1, RREB1, POM121C, ANGEL1, SNRNP200, ACIN1, ABCA2, ZHX2, EEIG1, CIMAP1C, DCAF7, INTS1, BCL9, UBN1, KDM2B, MED12, VAPB, CBFA2T3, FBXL14,
PTPN9, NCOA1, DIDO1, PPP1R13B, ARFGAP1, CHD3, LDOC1, PHF21A, MAU2, TEDC1, MARK2, KMT2A, TRIM33, FAM53B, PAK4, BRD2, NBPF12, RAPGEF1, ARHGEF10L, SAP130, GPER1, PIEZO1, ZNF384, RP11-182J1.14, TANC2,
ZMIZ1, MGRN1, SLC19A1, WDR73, TAF6, GNAS, SF1, MDC1, PRPF6, SPHK2, ARHGAP35, ATXN7L1, ZNF275, PRRT3, CICP14, CACNG4, CASKIN2, TRIM26, CNPPD1, RERE, SMARCC2, TOM1L2, ZCCHC14, ZBTB46, SHANK2,
SRRM2, F8A1, ARID1A, RP11-274B21.2, SP1, DBNDD1, DYNLL2, CDC42BPB, FBXL22, PRRC2A, SDK1, USP11, EPS15L1, GATAD2B, NAA60, DOCK6, SEC16A, CDH24, PPDPF, STX16, AC009414.1, RBM33, TBX2, NPEPL1, TET3,
PARP6, GPR37L1, GATA3, TNRC18, SRMS, ZNRF1, PRR36, OSR2, PPP1R26, CABLES2, NHSL3, WIZ, PROSER1, CNNM4, PCDHA13, BRPF3, SCAF4, PPP1R10, AP5B1, HTT, CHD2, RP11-123K3.4, ATXN1L, ZNF710, RNF216,
IPO4, SMARCA4, NUP210, FAM117B, PDPK2P, ASH1L, CCDC88C, PRDM2, MT-ND5, DIP2C, ZNF768, CXXC5, MIDN, ACVR1B, EXOC3, MAP3K11, LRCH4, LARP1, TNRC6C, MAZ, BCL2L11, NOTCH3, KDM2A, DRC4, KMT2B,
LMTK2, BCAS3, GMEB2, BRF1, NUMA1, MYO5C, ZER1, AL034550.1, GATAD2A, TBC1D10B, SULF2, SAMD4B, HEATR6, TLNRD1, SLC26A1, TEF, PATZ1, POLR2A, BRD3, GLIS2, KMT2E, PHF12, HELZ, PI4KA, ZNF629,
EHMT2, CABIN1, ARHGDIG, NSD1, ADRA2C, ADNP, RP11-382D8.3, CIC, TMCO4, PRMT1P1, JARID2, ATP9A, AL049829.1, CSNK1D, ATXN7, FBP1, SPOCK2, ZFP41, HUWE1, NEIL1, ANKS1A, EPB41L1, SBF1, INO80, PPP1R37,
RAB15, PFKL, ZNF574, SULT2B1, DHX38, LRP10, CELSR2, ATXN2L, IQCE, KRT80, PHYKPL, HCN2, REPIN1, CUL7, CHERP, PTPRF, ZNF48, OGFR, YTHDF1, MAVS, FOXO3, DENND4B, KLHL25, BRD1, MRTFB
